abnormal protein localization to kinetochore during vegetative growth
Schizosaccharomyces pombe, PomBase single-locus phenotype annotations

A cell phenotype observed in the vegetative growth phase of the life cycle in which the localization of a protein to the kinetochore of a chromosome is abnormal.

Identifier: FYPO:0001268
Synonyms: abnormal protein localisation to kinetochore during vegetative growth
Parent terms: is a abnormal protein localization during vegetative growth; is a abnormal protein localization to kinetochore
Child terms with annotated genes: decreased protein localization to kinetochore during vegetative growth (40); increased protein localization to kinetochore during vegetative growth (10); increased duration of protein localization to kinetochore during vegetative growth (3); abnormal protein localization to kinetochore during mitotic interphase (3); abnormal protein localization to kinetochore during mitotic M phase (20)

Genes whose perturbation gives this phenotype (2):
- mis6 (centromere connector protein mis6): mis6-302 (amino_acid_mutation, Not assayed or wild type, microscopy) PMID:10864871
- spc7 (outer kinetochore KNL network protein, KNL-1 family member, blinkin, Spc7): spc7-12E (amino_acid_mutation, Not assayed or wild type, microscopy) PMID:22660415

Further genes annotated to more specific terms (50):
alp14, ark1, ask1, atb2, bir1, bub1, bub3, cdc13, cdc2, cid12, clp1, cnp1, cnp20, cnp3, csi1, ctf1, dad1, dad2, dam1, dis1, dis3, fta1, fta2, hst4, mad1,
mad2, mad3, mal2, mal3, mde4, mis12, mis13, mis14, mis15, mis16, mis17, mis18, mis19, mis4, mph1, nda3, ndc80, nuf2, plo1, psf2, rdp1, rtt109, sim4, sld5, sos7
